# neuroblast division in subventricular zone

Organism: Gallus gallus
Source: Gene Ontology annotations
Aspect: biological process
Evidence codes: IBA biological aspect of ancestor

The division of neuroblasts in the subventricular zone of the forebrain. The interneuron precursors that these cells give rise to include adult olfactory bulb interneurons and migrate tangentially.

Genes annotated directly (1):
- AKNA (AT-hook transcription factor): involved in, IBA

Identifier: GO:0021849
Parent terms: is a neuroblast division; part of cell proliferation in forebrain
